Organism: Saccharomyces cerevisiae
Source: YeastEnrichr library GO Cellular Component 2018
Set type: genes annotated to a Gene Ontology cellular component

Genes (108):
AAC1 AAC3 ADK2 AEP3 AFG1 AFG3 AGC1 ARH1 ATM1 ATP10 ATP15 ATP22 ATP25 BCS1 CAT5 CCE1 CCS1 CLD1 COA3 COQ10 COQ3 COQ4 COQ6 COQ9 COX11
COX14 COX15 COX16 COX20 COX26 CQD2 CRC1 CTP1 CYT1 DLD1 ECM18 FMN1 FZO1 GEP3 GGC1 HEM14 HEM15 ICT1 INA17 INA22 LEU5 MAS2 MBA1 MDJ2 MDL1
MDL2 MDM31 MDM32 MDM38 MFM1 MGM1 MGR3 MIC60 MME1 MNP1 MRPL32 MRS2 MRS4 MRX10 MRX20 MRX21 MRX3 MSS1 MTG1 MTG2 NUC1 OAC1 ODC1 ODC2 OMA1
PCP1 PET100 PET111 PET122 PET494 PET54 PET8 PET9 PHB1 PHB2 QCR2 SAL1 SCO1 SFC1 SHE9 SHH4 SHY1 SLS1 SOD2 SOM1 SSC1 SYM1 TAZ1 TCM62 TIM10
TIM12 TIM44 UPS1 YEA6 YHM2 YLH47 YME1 YTA12

Set: mitochondrial inner membrane (GO:0005743)
